# bone marrow failure syndrome 3

Organism: Homo sapiens
Source: GenCC gene-disease validity submissions

Genes (1):
- DNAJC21 (DnaJ heat shock protein family (Hsp40) member C21): moderate (autosomal recessive, Ambry Genetics); definitive (autosomal recessive, ClinGen) PMID:27346687 PMID:28062395; strong (autosomal recessive, Labcorp Genetics (formerly Invitae)) PMID:27346687 PMID:28062395; strong (autosomal recessive, PanelApp Australia) PMID:27346687 PMID:28062395

Identifier: MONDO:0014887
